galactose catabolic process
Rattus norvegicus, Gene Ontology annotations

The chemical reactions and pathways resulting in the breakdown of galactose, the aldohexose galacto-hexose.

Identifier: GO:0019388
Synonyms: galactose breakdown; galactose catabolism; galactose degradation
Parent terms: is a galactose metabolic process; is a hexose catabolic process
Child terms with annotated genes: beta-D-galactose catabolic process via UDP-galactose, Leloir pathway (6); glycolytic process from galactose (2)
Aspect: biological process
Evidence codes: IBA biological aspect of ancestor; IDA direct assay; IEA electronic annotation; ISO sequence orthology

Genes annotated directly (4):
- Gale (UDP-galactose-4-epimerase): involved in, IEA; ISO
- Glb1 (galactosidase, beta 1): involved in, IDA PMID:6811372; IBA
- Glb1l (galactosidase, beta 1-like): involved in, IBA
- Glb1l3 (galactosidase, beta 1-like 3): involved in, IBA

Further genes annotated to more specific terms (5):
Mgat1, Galm, Galt, Galk1, Pgm1
